# ABplpapap

Organism: Caenorhabditis elegans
Source: Alliance of Genome Resources curated wild-type expression

embryonic cell

Genes expressed here (5):
- hlh-2 (Helix-loop-helix protein hlh-2): (Nematoda Life Stage, immunohistochemistry) PMID:9187144
- egl-18 (Putative transcription factor egl-18): (Nematoda Life Stage, in situ reporter) PMID:11532911
- pes-1 (Forkhead box protein pes-1): (Nematoda Life Stage, in situ reporter) PMID:8162851
- ten-1 (EGF-like domain-containing protein;Teneurin-1;Tox-GHH domain-containing protein): (Nematoda Life Stage, in situ reporter) PMID:15936327
- elt-6 (Transcription factor elt-6): (Nematoda Life Stage, in situ reporter) PMID:11532911

Identifier: WBbt:0006177
Parent terms: is a embryonic cell
